Lysine-specific demethylase 5C (KDM5C)
Therapeutic Target Database, literature-reported target

Gene: KDM5C
Synonyms: XE169; SMCX; Protein Xe169; Protein SmcX; Jumonji/ARID domain-containing protein 1C; JARID1C; Histone demethylase JARID1C; DXS1272E
Class: Paired donor oxygen oxidoreductase
EC number: EC 1.14.11.-
Function: Does not demethylate histone H3 'Lys-9', H3 'Lys-27', H3 'Lys-36', H3 'Lys-79' or H4 'Lys-20'. Demethylates trimethylated and dimethylated but not monomethylated H3 'Lys-4'. Participates in transcriptional repression of neuronal genes by recruiting histone deacetylases and REST at neuron-restrictive silencer elements. Represses the CLOCK-ARNTL/BMAL1 heterodimer-mediated transcriptional activation of the core clock component PER2. Histone demethylase that specifically demethylates 'Lys-4' of histone H3, thereby playing a central role in histone code.

Drugs by highest clinical status
Investigative: PBIT (inhibitor); IOX2 (inhibitor)
